microRNA set: Other types of O-glycan biosynthesis
Species: Homo sapiens
Database: miEAA, miRPathDB KEGG mature

microRNAs (9):
- hsa-miR-627-5p
- hsa-miR-7153-5p
- hsa-miR-4489
- hsa-miR-125a-5p
- hsa-miR-3121-3p
- hsa-miR-146a-5p
- hsa-miR-6775-5p
- hsa-miR-492
- hsa-miR-146b-5p
